Organism: Homo sapiens
Source: Harmonizome
Sets of proteins targeted by drugs by data aggregation

## USP28 INHIBITOR 9P
Genes: USP28

## ADL-5747
Genes: OPRD1

## PURVALANOL B
Genes: CDK5, CDK4, CDK2, YES1

## HEPATITIS B VIRUS HBSAG SURFACE PROTEIN ANTIGEN
Genes: MARCHF8

## MET-CKΒ7
Genes: CCR3

## COMPOUND 16I [PMID: 31525963]
Genes: P2RX7

## BUSERELIN
Genes: IGFBP1, MUC16, GNRHR

## 4-FLUOROBENZOYL-FGLRW-NH2
Genes: KISS1R

## NORRIN
Genes: FZD4

## ALVESPIMYCIN HYDROCHLORIDE
Genes: HSP90AA1

## ABT-107
Genes: CHRNA7

## INSULIN-LIKE GROWTH FACTOR 2
Genes: IGF1R

## 12-HYDROXY-4,4-BISNOR-4,8,11,13-PODOCARPATETRAEN-3-ONE
Genes: CYP3A4

## [ILE5,TRP23]PTHRP-(2-36) (HUMAN)
Genes: PTH2R, PTH1R

## JNJ-39220675
Genes: HRH3

## METHOCARBAMOL
Genes: CA1, CYP2C9, CYP1A2, CYP2D6, CYP3A4

## MCH (SALMON)
Genes: MCHR2, MCHR1

## TOSITUMOMAB
Genes: MS4A1, MAPK14

## CYSTAMINE HYDROCHLORIDE
Genes: CBX1, MAPT

## OSI-7904
Genes: TYMS

## [125I]NKA (HUMAN, MOUSE, RAT)
Genes: TACR2

## CGP 36742
Genes: GABBR2, GABBR1

## FOSAPREPITANT DIMEGLUMINE
Genes: TACR1

## EXAMPLE 320 [WO2018198077A2]
Genes: LATS1

## PZ-128
Genes: F2R

## CHF-5074
Genes: GLUL, PSEN1

## [3H]RIMONABANT
Genes: GPR55

## MIVAVOTINIB CITRATE
Genes: SYK

## SET2
Genes: TRPV2

## NALOXONE HYDROCHLORIDE DIHYDRATE
Genes: OPRD1, OPRK1, OPRM1


Collection: DGIdb Drug Targets 2026
